# HIF1A

Organism: Homo sapiens
Source: Enrichr library BioPlex 2017
Set type: proteins that physically interact with the named protein or belong to its complex
Resource: http://bioplex.hms.harvard.edu/

Genes (10):
MYL1, MYH2, MYH1, MYH3, VHL, ARNT2, MYH4, ARNT, MYH6, ACTA1
